Disease: NARP syndrome
Species: Homo sapiens
Database: Rat Genome Database disease ontology annotations
Description: A mitochondrial metabolism disease characterized by developmental delay, retinitis pigmentosa, dementia, seizures, ataxia, proximal neurogenic muscle weakness, and sensory neuropathy that has material basis in heteroplasmic mutation in the mitochondrial gene MTATP6.
Identifier: DOID:0111273
Synonyms: neurogenic muscle weakness, ataxia, and retinitis pigmentosa; neurogenic muscle weakness-ataxia-retinitis pigmentosa syndrome; neuropathy, ataxia and retinitis pigmentosa; neuropathy, ataxia, retinitis pigmentosa syndrome
Parent terms: is a retinitis pigmentosa; is a mitochondrial myopathy
Evidence codes: EXP inferred from experiment; IAGP association of genotype and phenotype

Genes annotated directly (1):
- MT-ATP6 (mitochondrially encoded ATP synthase 6): EXP from CTD PMID:27129022; IAGP from ClinVar; IAGP PMID:11843698; 2 more
